Organism: Homo sapiens
Source: ChEA3 tissue library, retina
Content: genes co-expressed with the factor in samples of this tissue

Co-expressed genes (300):
PRRC1, TMEM123, SLC35B3, BIVM, FXR1, MARCHF5, RCOR1, DNAJC25-GNG10, CNOT11, NFATC4, AK3, GNAQ, TAB2, DORIP1, C5orf24, L3MBTL3, RBMS1, FBXW8, CMTM6, CTDSP2, STAMBP, MINPP1, FAM171A1, PHTF2, ZDHHC20,
UBLCP1, AMOTL1, LEPROT, MRPL44, EIF2D, ZNF706, RPL32P29, MTPN, GLT8D1, NEK9, F2R, ZNF561, UBE2R2, KRCC1, OTUD4, COPB1, ADH5, SEPTIN2, AP3S1, CRIPT, SLC66A3, CASP6, ZBTB1, NIPSNAP3A, SKIC3,
CPNE3, RCN1P2, SRP19, ACTR8, ARHGAP17, APPL2, SPATA9, GOPC, LTA4H, DOCK1, RWDD4, NRBF2, ABRAXAS2, SMARCAL1, PJVK, SNAP23, TTC9C, RPE, GORAB, CD164, LAMB1, GPAT4, SH3BGRL, ARF4, IVD,
TRIM5, SH3GLB1, OSTC, TATDN2, NSMAF, PTPRK, C5orf15, CCNG1, TMEM39A, MED20, TPT1, RBM7, GTF2F2, MICU2, MMADHC, BTF3L4P2, GPR135, SPTLC2, RP1-152L7.5, ITPRID2, TP53I3, HPF1, RP11-89K11.1, GLI2, TMEM42,
EFNA4, RMDN1, GNG5, SCYL2, EIF3E, IGF2BP3, POGLUT2, SNX30, P4HA1, SMIM10L1, LAPTM4A, CIBAR1, TMEM260, MBOAT4, TMEM263, XXYLT1, NAP1L1, QKI, ATOSB, CCDC74B, STK38, CCDC50, RP13-512J5.1, IMPACT, SKI,
RWDD2A, SGCB, TEAD1, SDCBP, NAV1, CHUK, RP11-408P14.1, MTARC2, GINM1, ATP11C, CCDC152, CDK2AP1, ZKSCAN4, PSMA3, DBN1, ANP32B, NCOA4, SFT2D1, BTF3, PGM3, RHOBTB3, ECHDC1, CDCA7L, CHMP7, PDCD7,
DCTD, RPL17P50, GPX8, TP53, YME1L1, PKD2, UBFD1, SLC35D2, LRRN1, AZI2, COMMD2, SLC35F5, EIF2B1, MAPK1IP1L, REEP3, DDX47, AC005517.3, TMEM253, PIGV, METAP1, CDC16, ZNF697, FMNL2, PDGFC, SIKE1,
RAP2A, SNX6, RTRAF, FKBP7, CHST14, DHX29, ZDHHC6, SLC30A6, FUCA2, PXDN, SEC31A, ZNF618, CTD-2583A14.11, DYNLT1, DLST, SRP72, F2RL2, NRBP2, GOLM1, OTUD6B, FRS2, GTF3C4, LOXL1, GOLGA8N, ERLIN1,
HYCC1, ARPC3, OXSR1, TTYH3, PDGFRB, CAAP1, POGLUT1, PIGG, TENT2, UBE2D2, STAT2, TMEM184C, CMPK1, GBA1LP, ITGA7, PI4K2B, ABL1, TBC1D2B, EXOSC9, AP003419.11, HOMEZ, WWTR1, FUT8, ADSS2, NECTIN3,
SIX4, NT5DC2, ANKS6, HADH, PHETA1, FZD6, RIC1, PANX1, NUDT5, PYROXD2, TRUB1, RBM45, SCFD1, SPTLC1, MTRES1, FOXD1, GMPS, TRIAP1, DEPDC7, ABCC1, SF3B4, DMRTA1, DNAJC14, RPL14, TULP3,
PDIA3, SLC18B1, STMP1, NTN4, SETD9, C1RL, RP4-657E11.10, GOLT1B, ARL15, RP11-673E1.3, MAP4K4, IPO5, ZRANB2, OPN3, TMEM181, CEL, HESX1, GNG10, C14orf93, LAYN, ARHGEF40, GLB1L, NIPSNAP2, DELE1, SEMA3C,
THBS3, FCF1P2, NFE2L3P1, ADPGK, ADGRA3, SNX33, RNF139, PLPP5, GNAI1, HAUS4, PHF13, GXYLT2, SEPHS1, HTR7P1, NUFIP1, UACA, EXTL2, ACVR1, RP11-329A14.1, GALNT1, FCHO2, EIF2AK1, COPS2, ENC1, IFT80

Transcription factor: DZIP1 (DAZ interacting zinc finger protein 1)
